dol-P-Man:Man(6)GlcNAc(2)-PP-Dol alpha-1,2-mannosyltransferase activity
Saccharomyces cerevisiae S288C, Gene Ontology annotations

Catalysis of the reaction: an alpha-D-Man-(1->2)-alpha-D-Man-(1->2)-alpha-D-Man-(1->3)-[alpha-D-Man-(1->3)-alpha-D-Man-(1->6)]-beta-D-Man-(1->4)-beta-D-GlcNAc-(1->4)-alpha-D-GlcNAc-diphospho-di-trans,poly-cis-dolichol + a di-trans,poly-cis-dolichyl beta-D-mannosyl phosphate = an alpha-D-Man-(1->2)-alpha-D-Man-(1->2)-alpha-D-Man-(1->3)-[alpha-D-Man-(1->2)-alpha-D-Man-(1->3)-alpha-D-Man-(1->6)]-beta-D-Man-(1->4)-beta-D-GlcNAc-(1->4)-alpha-D-GlcNAc-diphospho-di-trans,poly-cis-dolichol + a di-trans,poly-cis-dolichyl phosphate + H+.

Identifier: GO:0052926
Parent terms: is a alpha-1,2-mannosyltransferase activity; is a GlcNAc(2)-PP-Dol mannosyltransferase activity
Aspect: molecular function
Evidence codes: IDA direct assay; IEA electronic annotation; RCA reviewed computational analysis

Genes annotated directly (1):
- ALG9 (dolichyl-P-Man:Man(6)GlcNAc(2)-PP-dolichol alpha-1,2-mannosyltransferase): enables, IDA PMID:15987956; IEA; RCA (part of dolichol-linked oligosaccharide biosynthetic process; occurs in cytosol; has input dolichyl D-mannosyl phosphate; has input glycan G10595; has output dolichyl phosphate)
